Mesenchyme
Homo sapiens, Enrichr library Jensen TISSUES

Set type: genes or proteins expressed in a tissue or cell type
Resource: http://tissues.jensenlab.org/

Genes (264):
GDF5, FOXC1, ACVR1, BMPR1B, HOXD13, SERPINA1, CDH17, MDM2, PAX2, PTHLH, PTK2, CDH2, MET, CTNNB1, BMI1, TBX2, FGF10, CD34, HSA-MIR-200C-3P, NES, VWF, ALCAM, TNF, ALX4, BMP4,
LEF1, IGF2, ILK, SIX2, SNAI1, GLI2, KRT7, DLX3, FGF13, MMP9, RHOA, FOXC2, VEGFA, TBX18, EGFR, ESR1, ALX1, SMARCB1, MYOD1, FGF1, TGFBR2, THY1, VCAM1, ALK, NEUROG3,
MME, MCAM, TWIST1, WNT2B, MAPK3, HMGA2, MMP1, DKK1, DLX2, KRT19, PTPRC, IGF1R, BMP6, HBA1, SMAD7, SOX10, MB, SALL1, STAT3, ESRP1, TIMP2, CALD1, WNT9A, TGFB1, TEK,
TGFBR1, TAGLN, FOXD1, TNC, FRAS1, PDGFB, SP7, GSK3B, PDGFRB, CDKN2A, KITLG, RUNX2, CXCR4, HRAS, SHH, GREM1, COL2A1, TJP1, WNT5A, VIM, KRT14, CDH11, FOXF2, MMP2, ELN,
IDH1, ACTA2, AMELX, ITGA6, FGFR1, GJA1, FGFR2, SPARC, SMAD5, MSX2, PGR, FGF23, ESRP2, FGFR3, EPCAM, EGF, SMAD4, IL1B, INS, SMAD3, DSPP, ZP2, ITGB1, KRT18, SNAI2,
FGF18, SFTPC, CXCL12, IL6, NAB2, ANO1, DLX5, WNT7A, UBE2D1, WNT7B, COL1A1, TWIST2, GLI1, WNT9B, TGFB2, NGFR, HGF, KRT8, TGFB3, OSR2, ALDH1A3, S100A4, ADAM33, CITED1, GDNF,
TP53, SPP1, MSX1, CEACAM5, FGF9, CCND1, HOXA2, WIF1, AMELY, FLT1, HOXD11, CCN2, IBSP, ZEB2, MYOG, HOXA13, HAS2, PAX9, DCAF6, PAX1, FREM2, MYOCD, TBX4, HOXA11, MMP13,
KIAA0586, TNFSF11, SSX2B, FGF2, PTCH1, PDGFD, MAP2K7, NF1, BMP3, ENG, ACAN, WT1, ENO2, FGF7, AKT1, BMPR1A, GFAP, BMP2, ERBB2, PRRX1, MIR429, BARX1, GLI3, NANOG, KRAS,
WNT10B, SYP, SMAD2, TIMP1, NOTCH2, ZEB1, SPRY1, AFP, PDGFA, JAG1, MYC, ANPEP, NT5E, SDC1, FOXF1, NID1, BMP7, SOX9, HEY1, LHX8, MAPK8, EWSR1, IGF1, CHL1, POSTN,
HSA-MIR-200B-3P, PTEN, AXL, ALDH1A1, FOXL1, MMP14, PDGFRA, CDH1, STX2, DCN, SOX5, FREM1, EYA1, KIT, PPARG, BGN, AMHR2, HSA-MIR-200A-3P, IHH, CRABP1, ETS1, CD44, BGLAP, AR, TRPS1,
PAX3, KRT5, AMBN, COL10A1, FN1, NCAM1, PROM1, WNT4, HSA-MIR-205-5P, SERPINA3, VCAN, CDH5, CD68, CREB3L2
